Organism: Mus musculus
Source: DIANA-TarBase v9

Targets supported by HITS-CLIP (5):
Mob4, Clasp1, Met, Znfx1, Rest

microRNA: mmu-miR-1930-3p
